# R4stR

Organism: Caenorhabditis elegans
Source: WormBase anatomy annotations

Post-embryonic cell of pedigree V6R.pppapapp, male sensory rays, structural cell.

Genes expressed here (8):
- chn-1 (E3 ubiquitin-protein ligase CHIP): uncertain, WBPaper00006537
- eff-1 (Protein kinase domain-containing protein): uncertain, WBPaper00005122
- hsp-43 (SHSP domain-containing protein): uncertain, WBPaper00004387
- mab-7 (Protein male abnormal 7): WBPaper00031131
- ram-5 (ZP domain-containing protein): WBPaper00004197
- rcan-1 (Calcipressin-like protein): uncertain, WBPaper00005829
- sin-3 (Paired amphipathic helix protein sin-3): WBPaper00029394
- unc-130 (Forkhead box protein unc-130): WBPaper00004380

Genes expressed here: uncertain, WBPaper00013489 (13):
hlh-10 twk-9 aptf-4 ces-2 srw-140 egl-46 tbb-4 cwp-2 ceh-48 cwp-4 cwp-1 cwp-3 AH6.3

Identifier: WBbt:0004025
Synonyms: V6R.pppapapp
Parent terms: is a post-embryonic cell; is a ray structural cell; part of ray 4 right
